# Tonsil-L2-DC1 Mature

Organism: Homo sapiens
Source: Enrichr library Azimuth 2023
Set type: marker genes of a cell type
Resource: https://azimuth.hubmapconsortium.org/

Genes (9):
C1orf54 LINC01356 LINC01357 LINC01750 NEGR1 PPM1J SHE TACSTD2 TSPAN2
